Organism: Homo sapiens
Source: DisGeNET, all sources
Class: Finding

Score 0.1 to 0.3 (17):
- DLST (dihydrolipoamide S-succinyltransferase)
- FH (fumarate hydratase)
- GNAS (GNAS complex locus)
- MAX (MYC associated transcriptional regulator X)
- MDH2 (malate dehydrogenase 2)
- PDE4D (phosphodiesterase 4D)
- PRKAR1A (protein kinase cAMP-dependent type I regulatory subunit alpha)
- RET (ret proto-oncogene)
- SDHA (succinate dehydrogenase complex flavoprotein subunit A)
- SDHB (succinate dehydrogenase complex iron sulfur subunit B)
- SDHC (succinate dehydrogenase complex subunit C)
- SDHD (succinate dehydrogenase complex subunit D)
- VHL (von Hippel-Lindau tumor suppressor)
- SLC25A11 (solute carrier family 25 member 11)
- KIF1B (kinesin family member 1B)
- SDHAF2 (succinate dehydrogenase complex assembly factor 2)
- TMEM127 (transmembrane protein 127)

Disease: Elevated calcitonin
UMLS: C1868394
